Gene set: Human adenovirus 43 hypothetical protein (gene: E4)
Species: Homo sapiens
Database: Enrichr library Virus-Host PPI P-HIPSTer 2020
Set type: human proteins that interact, or are predicted to interact, with a virus or viral protein
Resource: http://phipster.org/

Genes (42):
YWHAB, NPM1, ESR1, LILRB1, CD8A, BAG3, SRC, ELAVL1, RBFOX2, SUMO2, UBC, VCAM1, ERVK-9, EGFR, CTNNB1, TP53, SREK1, YWHAH, YWHAZ, SQSTM1, SFN, SUMO1, DUT, YWHAE, TRIM28,
GRB2, KIR3DS1, LARP7, FN1, ATM, PFAS, ARHGEF4, LILRB2, APP, STAT3, YWHAG, STAT1, YWHAQ, B2M, ITGA4, EP300, ARRB2
